Patchy alopecia
Homo sapiens, DisGeNET, all sources

UMLS: C1862862
Class: Finding

Score 0.1 to 0.3 (8):
- ECM1 (extracellular matrix protein 1)
- KRT81 (keratin 81)
- KRT83 (keratin 83)
- KRT86 (keratin 86)
- TP63 (tumor protein p63)
- PORCN (porcupine O-acyltransferase)
- NECTIN4 (nectin cell adhesion molecule 4)
- DSG4 (desmoglein 4)
